Organism: Homo sapiens
Source: Enrichr library Jensen COMPARTMENTS
Set type: proteins located in a subcellular compartment
Resource: http://compartments.jensenlab.org/

Genes (82):
- ABCD3 (ATP binding cassette subfamily D member 3)
- ACBD5 (acyl-CoA binding domain containing 5)
- ACOX1 (acyl-CoA oxidase 1)
- ADAM29 (ADAM metallopeptidase domain 29)
- ADD1 (adducin 1)
- ADNP2 (ADNP homeobox 2)
- ANGPTL4 (angiopoietin like 4)
- APLN (apelin)
- BABAM1 (BRISC and BRCA1 A complex member 1)
- C1QBP (complement C1q binding protein)
- CASC16 (cancer susceptibility 16)
- CASZ1 (castor zinc finger 1)
- CAT (catalase)
- CD177 (CD177 molecule)
- CDKN2B (cyclin dependent kinase inhibitor 2B)
- CENPS (centromere protein S)
- CIDEC (cell death inducing DFFA like effector c)
- CLSTN1 (calsyntenin 1)
- CORT (cortistatin)
- CTNNBIP1 (catenin beta interacting protein 1)
- DCLRE1B (DNA cross-link repair 1B)
- DFFA (DNA fragmentation factor subunit alpha)
- DSTN (destrin, actin depolymerizing factor)
- EBF1 (EBF transcription factor 1)
- FHIT (fragile histidine triad diadenosine triphosphatase)
- FIP1L1 (factor interacting with PAPOLA and CPSF1)
- FOXQ1 (forkhead box Q1)
- GABARAPL1 (GABA type A receptor associated protein like 1)
- GABARAPL2 (GABA type A receptor associated protein like 2)
- GNPAT (glyceronephosphate O-acyltransferase)
- GPD1 (glycerol-3-phosphate dehydrogenase 1)
- GPR157 (G protein-coupled receptor 157)
- GPT2 (glutamic--pyruvic transaminase 2)
- H6PD (hexose-6-phosphate dehydrogenase/glucose 1-dehydrogenase)
- KIF1B (kinesin family member 1B)
- LGR6 (leucine rich repeat containing G protein-coupled receptor 6)
- LSP1 (lymphocyte specific protein 1)
- LYRM1 (LYR motif containing 1)
- LZIC (leucine zipper and CTNNBIP1 domain containing)
- MAP2K6 (mitogen-activated protein kinase kinase 6)
- MAP3K2 (mitogen-activated protein kinase kinase kinase 2)
- MDM4 (MDM4 regulator of p53)
- MOCS2 (molybdenum cofactor synthesis 2)
- MRTFA (myocardin related transcription factor A)
- NUMBL (NUMB like endocytic adaptor protein)
- PARG (poly(ADP-ribose) glycohydrolase)
- PDE4D (phosphodiesterase 4D)
- PEX10 (peroxisomal biogenesis factor 10)
- PEX11A (peroxisomal biogenesis factor 11 alpha)
- PEX11B (peroxisomal biogenesis factor 11 beta)
- PEX12 (peroxisomal biogenesis factor 12)
- PEX13 (peroxisomal biogenesis factor 13)
- PEX14 (peroxisomal biogenesis factor 14)
- PEX16 (peroxisomal biogenesis factor 16)
- PEX2 (peroxisomal biogenesis factor 2)
- PEX26 (peroxisomal biogenesis factor 26)
- PEX3 (peroxisomal biogenesis factor 3)
- PEX5 (peroxisomal biogenesis factor 5)
- PEX5L (peroxisomal biogenesis factor 5 like)
- PEX6 (peroxisomal biogenesis factor 6)
- PEX7 (peroxisomal biogenesis factor 7)
- PHEX (phosphate regulating endopeptidase X-linked)
- PHTF1 (putative homeodomain transcription factor 1)
- PID1 (phosphotyrosine interaction domain containing 1)
- PTPRD (protein tyrosine phosphatase receptor type D)
- RAD51B (RAD51 paralog B)
- RALY (RALY heterogeneous nuclear ribonucleoprotein)
- RB1CC1 (RB1 inducible coiled-coil 1)
- RERE (arginine-glutamic acid dipeptide repeats)
- RPL36A (ribosomal protein L36a)
- SLC25A17 (solute carrier family 25 member 17)
- SLC25A33 (solute carrier family 25 member 33)
- SLC2A5 (solute carrier family 2 member 5)
- SNX4 (sorting nexin 4)
- STXBP4 (syntaxin binding protein 4)
- TCF7L2 (transcription factor 7 like 2)
- TNFRSF9 (TNF receptor superfamily member 9)
- TOX3 (TOX high mobility group box family member 3)
- TXK (TXK tyrosine kinase)
- TXNDC9 (thioredoxin domain containing 9)
- UBE2D2 (ubiquitin conjugating enzyme E2 D2)
- UBE4B (ubiquitination factor E4B)

Gene list: Peroxisomal importomer complex
